Structure: leg taste bristle
Species: Drosophila melanogaster
Database: Alliance of Genome Resources curated wild-type expression
Description: Any chaeta that is a part of the leg and is involved in chemical detection for the purpose of taste.
Identifier: FBbt:00007409
Synonyms: leg gustatory sensillum; Lgs
Parent terms: is a leg sensillum; is a taste bristle
Child terms with annotated genes: prothoracic leg taste bristle (16); mesothoracic leg taste bristle (3); metathoracic leg taste bristle (2)

Genes expressed here (12):
- dpr1 (defective proboscis extension response 1): (adult stage, in situ reporter) PMID:11978823
- Galphas (G protein alpha subunit s): (adult stage, immunohistochemistry) PMID:16763022
- Gr5a (Gustatory receptor 5a): (adult stage, in situ reporter) PMID:16763022
- Gr64e (Gustatory receptor 64e): (adult stage, in situ reporter) PMID:22057190
- Ir76b (Ionotropic receptor 76b): (adult stage, in situ reporter) PMID:28099851
- js (jiangshi): (adult stage, in situ reporter) PMID:35595239
- Obp19b (Odorant-binding protein 19b): (adult stage, in situ reporter) PMID:11729153
- Obp19d (Odorant-binding protein 19d): (adult stage, immunohistochemistry) PMID:11456419; (adult stage, in situ reporter) PMID:11456419
- Obp56d (Odorant-binding protein 56d): (adult stage, in situ reporter) PMID:11729153
- Obp57b (Odorant-binding protein 57b): (adult stage, in situ reporter) PMID:11729153
- Obp57d (Odorant-binding protein 57d): (adult stage, in situ reporter) PMID:11729153
- Obp57e (Odorant-binding protein 57e): (adult stage, in situ reporter) PMID:11729153

Further genes annotated to more specific terms (13):
- CheB38c (Chemosensory protein B 38c)
- CheB42a (Chemosensory protein B 42a)
- CheB93a (Chemosensory protein B 93a)
- Desi (Desiccate)
- dsx (doublesex)
- Gr43a (Gustatory receptor 43a)
- Gr64f (Gustatory receptor 64f)
- Gr68a (Gustatory receptor 68a)
- lncRNA:sphinx (long non-coding RNA:sphinx)
- Poxn (Pox neuro)
- ppk11 (pickpocket 11)
- ppk13 (pickpocket 13)
- ppk19 (pickpocket 19)
